Organism: Mus musculus
Source: Enrichr library Allen Brain Atlas
Set type: genes expressed above or below the brain average in a brain structure
Resource: http://www.brain-map.org/

Up-regulated or higher (301):
Abhd8, Acsl5, Adarb2, Adcy5, Agbl2, Agrp, Aicda, Alcam, Aldh4a1, Amigo1, Angptl7, Ankrd34b, Anks4b, Hap1, Apoa1, Arhgap27, Arhgap42, Arl10, Armc10, Ascl1, Atg9b, Atp11b, Baiap3, Barhl2, Bcl11b,
Bmx, C11ORF85, C12ORF60, C17ORF75, C17ORF80, C19ORF24, C19ORF38, C1ORF146, C1qtnf3, C20ORF141, C20ORF194, C6ORF15, C7ORF43, Cabyr, Cacna2d2, Cadm1, Cpb1, Cartpt, Cbr4, Ccdc180, Ccdc27, Ccdc6, Ccnk, Cdh8, Cebpe,
Cecr2, Chat, Chrna2, Chst7, Cltrn, Cnga2, Cnga4, Cnn2, Cnr1, Col11a1, Col6a1, Creb1, Csmd3, Csrnp3, Ctxn1, Cwh43, Cyp24a1, Dcx, Ddx17, Dlk1, Dnajc17, Drc4, Dusp10, Dync1li1, Dync2h1,
Dync2li1, Dynlt5, Ect2, Eef1b2, Eif2a, Eif2ak2, Elfn1, Elmo1, Epm2aip1, Eps8l2, Erg, Etfb, Evpl, Exoc3, Fam50a, Fbp2, Fgf6, Fhl1, Frat1, Frmpd2, Fxyd6, Gabrg1, Gabrg3, Gad1, Gad2,
Gbx1, Gdpd3, Gkap1, Glod5, Glra2, Glt6d1, Gnai2, Gnb3, Gnl3l, Gnrh1, Gpc3, Gpr149, Gpr17, Gpr6, Gpr65, Gpr83, Gpr88, Gprin3, Grik1, Grm7, Ngb, Guf1, Herc6, Hoxa10, Hoxa3,
Hoxc12, Hoxd10, Hpse2, Htr1a, Htr4, Idua, Igbp1, Insrr, Insyn2a, Ipo9, Isg20, Isoc1, Itih3, Jam3, Kcnj2, Kcnk16, Kctd20, KIAA1024L, Kiss1r, Klhl7, Lancl3, Lbx1, Leo1, Lfng, Lhx6,
Lhx9, Lmo7, LOC728392, Lpar5, Lrrc15, Lrrc38, Ly6h, Lypd6, Magel2, Mark4, Mchr1, Mdc1, Mest, Mid2, Mnt, Mrgpre, Mttp, Myd88, Myo1h, Mzf1, Ncam1, Nckipsd, Ndn, Ngfr, Nherf1,
Nprl3, Nrp2, Nrsn2, Ntrk1, Nts, Ocln, Odf1, Or1m1, Or2v2, Or4m1, Osbpl9, Otol1, Oxt, P3h3, Parp8, Pcdhac1, Pdgfra, Peg10, Penk, Pfn3, Pgrmc1, Pigyl, Pilra, Pla2g4f, Plk5,
Pnoc, Prpf38b, Ptp4a3, Qpctl, Rab21, Rab3b, Rab44, Rab4b, Rabif, Rad51c, Ralyl, Rassf8, Rbm6, Rftn1, Rfxank, Rgs9, Rhbdl3, Rhbg, Rimklb, Ripor2, Rit2, Rps21, Rxfp3, S100pbp, Sar1a,
Scarb2, Scn3a, Serpinb2, Serpinb9, Sertad4, Sgcd, Sh2d7, Six3, Slc10a4, Slc18a3, Slc22a15, Slc32a1, Slc6a1, Slc7a6os, Smc2, Snx33, Sos2, Sox2, Spag11b, Spcs2, Ssbp4, Sulf2, Synpo2l, Syt4, Tac1,
Tacr3, Tas1r3, Tdrd7, Tex22, Tgds, Th, Tiam2, Tifa, Timd4, Tktl1, Tll2, Tm4sf20, Tmbim4, Tmeff2, Tmem89, Tmpo, Tpo, Trhr, Tril, Trp53bp1, Trp73, Trpc4, Tshz2, Ube2z, Uckl1,
Unc5d, Unc79, Urgcp, Usp11, Usp37, Vapb, Vav1, Vpreb3, Vwa5a, Wbp1, Wdr6, Wfdc9, Wnt7a, Wsb1, Xpo1, Rad51, Ythdc1, Zbtb20, Zbtb41, Zcchc12, Zdbf2, Zic1, Zkscan14, Zmym3, Zscan20,
Zswim5

Down-regulated or lower (300):
Abcc1, Acox2, Acsm4, Adamtsl4, Adipor1, Aff1, Agmat, Agps, Ahdc1, Alkbh2, Ampd1, Ang, Ankrd29, Ankrd33, Ankrd9, Antxr2, Ap3s2, Ap4b1, Areg, Armc7, Asf1a, Tat, Atg7, Atp2a3, B9d2,
Bcl2l13, Bfar, Bpifb1, C15ORF48, C17ORF64, C1ORF159, C1ORF194, C1ORF74, C1qbp, C1qtnf12, C1ra, C5ORF22, C7ORF55, C9ORF114, C9ORF156, Cabp2, Calu, Casp14, Ccdc102a, Ccdc182, Ccdc22, Ccdc39, Ccdc8, Cd40, Cd70,
Cdc45, Cdcp2, Cela2a, Chchd5, Chek2, Ciapin1, Ckmt2, Cldn16, Cldn18, Clip1, Cndp2, Coasy, Commd9, Cript, Crisp1, Crlf1, Csrnp1, Csrp3, Ctbs, Cul9, Cyb5r4, Daxx, Dazap2, Dbh, Dcaf6,
Ddx11, Ddx46, Ddx51, Ddx56, Dhx37, Dnai1, Dnajb14, Dock7, Drg2, Dsn1, Dtx2, Edn3, Elp4, Emilin2, Entr1, Eppk1, Evc2, Fam171a2, Fam78a, Fam89a, Fbln5, Fbxo30, Fbxo43, Fibin, Filip1l,
Flnc, Fnip2, Foxo4, Fsd2, Galk2, Gas2, Gcdh, Gemin6, Gle1, Gnat1, Gnb5, Gng3, Gorab, Gpr132, Gpr4, Gtpbp3, Haus3, Hddc2, Hdhd3, Hlcs, Hnf1b, Hoga1, Hps6, Hycc2, Icam4,
Idi1, Ifi204, Ifi35, Ifng, Igfbp1, Il12a, Il12rb1, Iqub, Ism1, Itih1, Itih4, Itpkb, Itpkc, Jakmip2, Kcnk1, Kdm4c, KIAA1407, Kif26b, Krt31, Larp6, Lcat, Lgals4, Lig3, Lin54, Lrrn4,
Lrg1, Lrrc32, Lrrn4cl, Lsg1, Luzp2, Mapkapk3, Marchf10, Mcm9, Med22, Metrnl, Mgst3, Mlycd, Mme, Mon1a, Mrpl18, Mrps18b, Mrps24, Msl1, Mtpap, Mybphl, Myo5c, Myo7a, Naa20, Naaladl1, Napsa,
Nkpd1, Nmnat1, Npl, Nr6a1, Nsrp1, Nudt12, Nup37, Nvl, Or52j3, Or6a2, Orai1, Orc6, Osgepl1, Paqr9, Parp10, Pax5, Pdcd2, Pde6b, Pde6c, Pdzd8, Pin1, Plaa, Plekho1, Plk1, Pofut1,
Rbp7, Ppp4r3b, Prdx4, Prmt7, Psd4, Psmd10, Pstpip1, Ptgir, Ptpn22, Pus7l, Pxmp4, Qrfpr, Rabl2, Rabl3, Rap1gap2, Rbm38, Rbmx, Rbpms2, Rfx7, Rgp1, Rgs18, Rgs6, Rhov, Rnf185, Rp1,
Rpl27, Rps6ka6, Rxfp4, Rxrb, S100a1, S1pr4, Sack1f, Sall2, Scel, Sftpd, Sh3bgrl2, SI, Slc16a1, Slc22a12, Slc25a20, Slc28a2, Slc36a3, Slc38a11, Slc4a1, Snf8, Snrpb2, Snx7, Sord, Spam1, Spdya,
Stab2, Stap2, Stat5a, Stil, Sun3, Tab3, Tas1r2, Tbc1d22a, Tcf19, Tcf23, Tecrl, Tgif2, Timm17b, Tlx3, Tmem106a, Tmem208, Tmem217, Tmem62, Tmem87a, Tmigd1, Tomm22, Trnau1ap, Ttf2, Tufm, Txnl4a,
Uba3, Ube2b, Ube2g1, Ube2r2, Uggt1, UGT1A4, Umod, Urb2, Vdr, Vnn1, Vps18, Vsig1, Wars2, Wdr31, Yipf6, Yod1, Zbtb11, Zfat, Zfp2, Zfp217, Zfp322a, Zfp526, Zfp638, Zkscan6, ZNF184

Set: lateral septal nucleus, intermedio-ventral part
